Organism: Mus musculus
Source: Mouse Genome Informatics, Mammalian Phenotype annotations of single-gene genotypes

Genes whose perturbation gives this phenotype (2):
- Chrd (chordin): Chrd<tm1Emdr>/Chrd<tm1Emdr> PMID:12810603
- Pgap1 (post-GPI attachment to proteins 1): Pgap1<oto>/Pgap1<oto> PMID:10529425

Phenotype: absent auditory tube
absence of the tube connecting the tympanic cavity and the nasopharynx
Identifier: MP:0004541
Synonyms: absent Eustachian tube; absent pharyngotympanic tube
Parent terms: is a abnormal auditory tube morphology
